# positive regulation of insulin secretion

Organism: Macaca mulatta
Source: Gene Ontology annotations
Aspect: biological process
Evidence codes: IBA biological aspect of ancestor; IEA electronic annotation; ISS sequence or structural similarity

Any process that activates or increases the frequency, rate or extent of the regulated release of insulin.

Genes annotated directly (5):
- AACS (acetoacetyl-CoA synthetase): involved in, IBA
- FFAR1 (free fatty acid receptor 1): involved in, IBA; IEA
- GPER1 (G protein-coupled estrogen receptor 1): involved in, IEA; ISS
- LOC114676216 (uncharacterized LOC114676216): involved in, IBA
- NNAT (neuronatin): involved in, IBA

Genes annotated directly: involved in, IEA (19):
- ADCY8 (adenylate cyclase 8)
- BLK (BLK proto-oncogene, Src family tyrosine kinase)
- CAPN10 (calpain 10)
- GCK (glucokinase)
- GHRL (ghrelin and obestatin prepropeptide)
- GLUD1 (glutamate dehydrogenase 1)
- IRS2 (insulin receptor substrate 2)
- ISL1 (ISL LIM homeobox 1)
- LRRC8A (leucine rich repeat containing 8 VRAC subunit A)
- MCU (mitochondrial calcium uniporter)
- NEUROD1 (neuronal differentiation 1)
- NLGN2 (neuroligin 2)
- PDX1 (pancreatic and duodenal homeobox 1)
- RAPGEF4 (Rap guanine nucleotide exchange factor 4)
- RBP4 (retinol binding protein 4)
- RPH3AL (rabphilin 3A like (without C2 domains))
- SOX4 (SRY-box transcription factor 4)
- TCF7L2 (transcription factor 7 like 2)
- TM7SF3 (transmembrane 7 superfamily member 3)

Further genes annotated to more specific terms (14):
- ALDOA (aldolase, fructose-bisphosphate A)
- C2CD2L (C2CD2 like)
- CACNA2D1 (calcium voltage-gated channel auxiliary subunit alpha2delta 1)
- drb1
- GCG (glucagon)
- LOC694289
- MLXIPL (MLX interacting protein like)
- NR1H4 (nuclear receptor subfamily 1 group H member 4)
- PLA2G6 (phospholipase A2 group VI)
- PPP3CB (protein phosphatase 3 catalytic subunit beta)
- RAC1 (Rac family small GTPase 1)
- RFX6 (regulatory factor X6)
- SLC2A2 (solute carrier family 2 member 2)
- TRPM5 (transient receptor potential cation channel subfamily M member 5)

Identifier: GO:0032024
Synonyms: up regulation of insulin secretion; up-regulation of insulin secretion; upregulation of insulin secretion
Parent terms: is a positive regulation of protein secretion; is a regulation of insulin secretion; is a positive regulation of peptide hormone secretion
Regulates: positively regulates insulin secretion
Child terms with annotated genes: positive regulation of insulin secretion involved in cellular response to glucose stimulus (14)
